Compound: nitric oxide
Species: Homo sapiens
Database: DrugCentral

Targets (4):
- GUCY1A1 (guanylate cyclase 1 soluble subunit alpha 1): activator; mechanism of action; enzyme
- GUCY1A2 (guanylate cyclase 1 soluble subunit alpha 2): activator; mechanism of action; enzyme
- GUCY1B1 (guanylate cyclase 1 soluble subunit beta 1): activator; mechanism of action; enzyme
- GUCY1B2 (guanylate cyclase 1 soluble subunit beta 2 (pseudogene)): activator; mechanism of action; enzyme
